Gene set: lubac
Species: Homo sapiens
Database: Harmonizome dataset GeneRIF Biological Term Annotations
Set type: biological term
Association: gene-biological term associations from literature-supported statements describing functions of genes
Measurement: association by literature curation

Genes (7):
- NFKB1 (nuclear factor kappa B subunit 1)
- TRAF6 (TNF receptor associated factor 6)
- MAP3K7 (mitogen-activated protein kinase kinase kinase 7)
- OTULIN (OTU deubiquitinase with linear linkage specificity)
- IKBKG (inhibitor of nuclear factor kappa B kinase regulatory subunit gamma)
- SHARPIN (SHANK associated RH domain interactor)
- RNF31 (ring finger protein 31)
